GO term: positive regulation of mitotic cell cycle
Species: Xenopus tropicalis
Database: Gene Ontology annotations
Description: Any process that activates or increases the rate or extent of progression through the mitotic cell cycle.
Identifier: GO:0045931
Synonyms: positive regulation of mitotic cell cycle progression; positive regulation of progression through mitotic cell cycle; up regulation of progression through mitotic cell cycle; up-regulation of progression through mitotic cell cycle; upregulation of progression through mitotic cell cycle
Parent terms: is a regulation of mitotic cell cycle; is a positive regulation of cell cycle
Regulates: positively regulates mitotic cell cycle
Child terms with annotated genes: positive regulation of mitotic cell cycle phase transition (16)
Aspect: biological process
Evidence codes: IBA biological aspect of ancestor

Genes annotated directly: involved in, IBA (4):
- ccdc57 (coiled-coil domain containing 57)
- mdm4 (MDM4, p53 regulator)
- mdm2 (MDM2 proto-oncogene)
- ankib1 (ankyrin repeat and IBR domain containing 1)

Further genes annotated to more specific terms (16):
anapc11, anapc5, anapc7, ccnd1, ccndx, ccne1, ccne2, cdc16, cdc23, cdc25a, cdc25b, cdc25c, cul3, mtbp, ripply2, XB5832479
